GO term: nuclear-transcribed mRNA catabolic process, no-go decay
Species: Saccharomyces cerevisiae S288C
Database: Gene Ontology annotations
Description: The chemical reactions and pathways resulting in the breakdown of the transcript body of a nuclear-transcribed mRNA with stalls in translation elongation.
Identifier: GO:0070966
Synonyms: no-go decay; no-go mRNA decay; nuclear-transcribed mRNA breakdown, no-go decay; nuclear-transcribed mRNA catabolism, no-go decay; nuclear-transcribed mRNA degradation, no-go decay
Parent terms: is a nuclear-transcribed mRNA catabolic process
Aspect: biological process
Evidence codes: IBA biological aspect of ancestor; IDA direct assay; IEA electronic annotation; IGI genetic interaction; IMP mutant phenotype

Genes annotated directly (9):
- CUE2 (Cue2p): involved in, IDA PMID:31219035
- DOM34 (ribosome dissociation factor DOM34): involved in, IGI with XRN1 PMID:16554824; IGI with SKI7 PMID:16554824; IDA PMID:19420139; IMP PMID:19420139; 4 more
- DXO1 (Dxo1p): acts upstream of or within, IGI with XRN1 PMID:31913314
- HBS1 (ribosome dissociation factor GTPase HBS1): involved in, IGI with SKI2 PMID:16554824; IGI with SKI7 PMID:16554824; IDA PMID:20947765; IDA PMID:21102444
- HEL2 (E3 ubiquitin-protein ligase HEL2): involved in, IDA PMID:30609991
- MOT2 (CCR4-NOT core ubiquitin-protein ligase subunit MOT2): involved in, IDA PMID:30609991
- TRL1 (tRNA ligase): acts upstream of or within, IMP PMID:31913314
- XRN1 (chromatin-binding exonuclease XRN1): acts upstream of or within, IMP PMID:31913314
- YCL001W-B (uncharacterized protein): involved in, IEA

Complexes and other annotated entities (1):
- DOM34-HBS1 ribosome dissociation complex: involved in, IDA PMID:20947765
